Set: median neuropathy
Species: Homo sapiens
Database: Harmonizome dataset DISEASES Text-mining Gene-Disease Association Evidence Scores
Set type: disease
Association: gene-disease associations from automated text-mining of biomedical literature
Measurement: association by text-mining

Genes (7):
- KNL1 (kinetochore scaffold 1)
- CST7 (cystatin F)
- GPR148 (G protein-coupled receptor 148)
- AOC2 (amine oxidase copper containing 2)
- ERAS (ES cell expressed Ras)
- LCK (LCK proto-oncogene, Src family tyrosine kinase)
- LMNA (lamin A/C)
